Organism: Homo sapiens
Source: Enrichr library Rare Diseases AutoRIF Gene Lists
Set type: genes associated with a disease
Resource: https://amp.pharm.mssm.edu/geneshot/

Genes (51):
ABCA1 ABCG1 ADAM10 ADAM17 ANO1 ANO10 ANO2 ANO3 ANO4 ANO5 ANO6 ANO7 ANO9 ARC ARHGEF1 BTK CA2 CAPN1 CAPN2 CD36 CD46 CDC42 CRP EGF F3
FAS FGD1 FGD3 FGD4 FGFR3 GATA1 KCNN4 MCF2 MECP2 MMD MYH9 PF4 PIP PLAU PPID PPIF RHO RUNX1 SCD SRC TF TLN1 UNG VAV1 VPS33B
XK

Gene set: Scott syndrome
